sporadic amyotrophic lateral sclerosis
Xenopus tropicalis, Alliance of Genome Resources disease annotations

An amyotrophic lateral sclerosis that is characterized by random occurance of ALS without any known cause or familial member with ALS.

Identifier: DOID:0080917
Parent terms: is a amyotrophic lateral sclerosis
Evidence codes: IEA electronic annotation

Associated genes (5):
- LOC105946888 (protocadherin alpha-6): implicated via orthology, IEA based on Pcdha9 (Mmu)
- LOC105946889 (protocadherin alpha-6): implicated via orthology, IEA based on Pcdha9 (Mmu)
- pcdha6 (protocadherin alpha 6): implicated via orthology, IEA based on Pcdha9 (Mmu)
- pcdha8 (protocadherin alpha 8): implicated via orthology, IEA based on Pcdha9 (Mmu)
- pcdha5 (protocadherin alpha 5): implicated via orthology, IEA based on Pcdha9 (Mmu)
